Organism: Homo sapiens
Source: miEAA, NPInter mature

microRNAs (19):
hsa-miR-1-3p, hsa-miR-145-3p, hsa-miR-1468-5p, hsa-miR-2054, hsa-miR-206, hsa-miR-2110, hsa-miR-26a-1-3p, hsa-miR-26a-2-3p, hsa-miR-302b-3p, hsa-miR-302d-3p, hsa-miR-3143, hsa-miR-34b-3p, hsa-miR-380-3p, hsa-miR-4259, hsa-miR-4271, hsa-miR-449c-3p, hsa-miR-486-3p, hsa-miR-613, hsa-miR-630

microRNA set: TASP1
